Organism: Homo sapiens
Source: Harmonizome dataset PFOCR Pathway Figure Associations 2023
Set type: pathway

Genes (19):
- APC (APC regulator of Wnt signaling pathway)
- BCL9 (BCL9 transcription coactivator)
- CCDC88C (coiled-coil and HOOK domain protein 88C)
- CCND1 (cyclin D1)
- CCND2 (cyclin D2)
- CCND3 (cyclin D3)
- CSNK1G1 (casein kinase 1 gamma 1)
- CTNNBIP1 (catenin beta interacting protein 1)
- CXXC4 (CXXC finger protein 4)
- EP300 (EP300 lysine acetyltransferase)
- FBXW2 (F-box and WD repeat domain containing 2)
- FOSL1 (FOS like 1, AP-1 transcription factor subunit)
- FRAT1 (FRAT regulator of Wnt signaling pathway 1)
- LRP6 (LDL receptor related protein 6)
- NLK (nemo like kinase)
- PITX2 (paired like homeodomain 2)
- PORCN (porcupine O-acyltransferase)
- SFRP4 (secreted frizzled related protein 4)
- TLE1 (TLE family member 1, transcriptional corepressor)

Gene set: PMC2957845__F6
Scheme of the Wnt signalling pathway including proteins from the RT-PCR array (Pathway Figure Optical Character Recognition, )
Study: PMC2957845
Link: https://pfocr.wikipathways.org/figures/PMC2957845__F6.html
